# Bare Lymphocyte Syndrome, Type I

Organism: Homo sapiens
Source: DisGeNET, all sources
Class: Disease or Syndrome

Score 0.3 or more (4):
- TAP2 (transporter 2, ATP binding cassette subfamily B member)
- TAPBP (TAP binding protein)
- TAP1 (transporter 1, ATP binding cassette subfamily B member)
- B2M (beta-2-microglobulin)

Score below 0.1, mostly text-mined (4):
FLNB, USO1, NXF1, SEC14L2

UMLS: C1858266
